Organism: Mus musculus
Source: miEAA, NPInter mature

microRNAs (11):
mmu-miR-301a-3p, mmu-miR-130c, mmu-miR-193b-3p, mmu-miR-130b-3p, mmu-miR-130a-3p, mmu-miR-6389, mmu-miR-6341, mmu-miR-301b-3p, mmu-miR-193a-3p, mmu-miR-721, mmu-miR-491-5p

microRNA set: Ccnd3
